Organism: Homo sapiens
Source: Harmonizome dataset DISEASES Text-mining Gene-Disease Association Evidence Scores
Set type: disease
Association: gene-disease associations from automated text-mining of biomedical literature
Measurement: association by text-mining

Genes (14):
CYS1, UPK3A, AMACR, PAX8, PER1, FUT4, KRT20, KRT7, WT1, ACP3, TP53, F3, SMUG1, CDKN2A

Gene list: urethral diverticulum
